TG(22:5(4Z,7Z,10Z,13Z,16Z)/20:4(5Z,8Z,11Z,14Z)/18:4(6Z,9Z,12Z,15Z))
Homo sapiens, Harmonizome dataset HMDB Metabolites of Enzymes

Link: http://www.hmdb.ca/metabolites/HMDB55063
Set type: metabolite
Association: protein-metabolite associations by manual literature curation
Measurement: association by literature curation

Genes (34):
- APOA1 (apolipoprotein A1)
- APOA4 (apolipoprotein A4)
- APOA5 (apolipoprotein A5)
- APOB (apolipoprotein B)
- APOC3 (apolipoprotein C3)
- APOE (apolipoprotein E)
- CD36 (CD36 molecule (CD36 blood group))
- CEL (carboxyl ester lipase)
- CES1 (carboxylesterase 1)
- CETP (cholesteryl ester transfer protein)
- CPT1A (carnitine palmitoyltransferase 1A)
- CPT1B (carnitine palmitoyltransferase 1B)
- CPT2 (carnitine palmitoyltransferase 2)
- DGAT1 (diacylglycerol O-acyltransferase 1)
- DGAT2 (diacylglycerol O-acyltransferase 2)
- LIPA (lipase A, lysosomal acid type)
- LIPC (lipase C, hepatic type)
- LIPE (lipase E, hormone sensitive type)
- LIPF (lipase F, gastric type)
- LIPG (lipase G, endothelial type)
- LPL (lipoprotein lipase)
- MGLL (monoglyceride lipase)
- MOGAT1 (monoacylglycerol O-acyltransferase 1)
- MOGAT2 (monoacylglycerol O-acyltransferase 2)
- MOGAT3 (monoacylglycerol O-acyltransferase 3)
- MTTP (microsomal triglyceride transfer protein)
- P4HB (prolyl 4-hydroxylase subunit beta)
- PLB1 (phospholipase B1)
- PNLIP (pancreatic lipase)
- PNLIPRP1 (pancreatic lipase related protein 1)
- PNLIPRP2 (pancreatic lipase related protein 2 (gene/pseudogene))
- PNPLA3 (patatin like domain 3, 1-acylglycerol-3-phosphate O-acyltransferase)
- PNPLA4 (patatin like domain 4, phospholipase and triacylglycerol lipase)
- SLC27A1 (solute carrier family 27 member 1)
